# RIPR

Organism: Caenorhabditis elegans
Source: WormBase anatomy annotations

Embryonic cell of pedigree ABarappaaaa, ring/pharynx interneuron, only direct connection between pharynx and ring.

Genes expressed here (10):
- ahr-1 (Aryl hydrocarbon receptor protein 1): WBPaper00013450
- unc-9 (Innexin;Innexin unc-9): WBPaper00034741
- pdf-1 (Pigment dispersing factor homolog pdf-1): WBPaper00060815
- lin-41 (Protein lin-41): WBPaper00061922
- unc-86 (Transcription factor unc-86): WBPaper00001357; WBPaper00060123; WBPaper00060815
- exc-7 (RRM domain-containing protein): WBPaper00058767
- glc-3 (Ig-like domain-containing protein): WBPaper00060815
- mbr-1 (Mblk-1-related factor 1): WBPaper00060815
- che-7 (Innexin): WBPaper00034741
- gpa-16 (Guanine nucleotide-binding protein alpha-16 subunit): WBPaper00003465

Genes expressed here: WBPaper00060123 (16):
ceh-100, ceh-21, ceh-27, ceh-30, ceh-38, ceh-39, ceh-41, ceh-44, ceh-48, ceh-58, ceh-74, ceh-82, ceh-88, ceh-89, ttx-1, zag-1

Identifier: WBbt:0005049
Synonyms: ABarappaaaa
Parent terms: is a head neuron; is a RIP; is a embryonic cell; part of anterior ganglion (post)
